# Hepatic veno-occlusive disease-immunodeficiency syndrome ORPHA:79124

Organism: Homo sapiens
Source: Enrichr library Orphanet Augmented 2021
Set type: genes associated with a disease
Resource: http://www.orphadata.org/

Genes (101):
PSMB9 CD48 SP140 APOL3 SAMD9L P2RY10 APOBEC3G IFIH1 ALOX5AP CTSS IRF1 TAGAP B2M TNFSF13B BCL2A1 ISG20 TRIM38 GBP1 BIN2 IL12RB1 PTPN22 ITGB2 LSP1 OAS1 TAPBPL
CASP1 NCF2 PYHIN1 PARP14 CYTIP GBP2 RTP4 UBA7 HSH2D SELPLG DAPP1 TRIM22 SP140L GMFG MX2 VNN2 CASP8 SLAMF1 HCLS1 PTPRC IRAK4 FCMR GVINP1 ARHGDIB IRF9
GBP5 CARD16 OAS2 SELL CARINH BIRC3 SP110 IL10RB PATL2 SASH3 FYB1 LPXN SNX20 TRAF3IP3 SLAMF6 NLRC5 SAMD9 GPR65 MLKL ITGAL EVI2B SP100 IRF2 PARP9 TAP1
PLAAT4 ARHGAP30 GIMAP2 TLR1 PSMB8 NCF4 CYTH4 IL2RG CASP4 DDX60L NMI BTN3A2 TRIM34 PHF11 PARP12 IL16 DTX3L BTN3A3 IFIT3 RAC2 CCL5 IFI35 MX1 MR1 BTN3A1
ELF1
